Drosophila atripex: curated Gene Ontology annotations
Source: UniProt-GOA
Evidence codes: ISS sequence or structural similarity

alpha-amylase activity (molecular function, GO:0004556)
- Amyrel (Alpha-amylase-related protein): enables, ISS
